mRNA metabolic process
Homo sapiens, miEAA, miRPathDB GO Biological process mature

microRNAs (66):
hsa-miR-92b-3p hsa-let-7a-5p hsa-miR-1180-3p hsa-miR-130b-3p hsa-miR-421 hsa-miR-652-3p hsa-miR-4278 hsa-miR-17-3p hsa-miR-16-5p hsa-miR-148a-3p hsa-miR-422a hsa-miR-324-5p hsa-miR-5008-3p hsa-miR-34c-3p hsa-miR-15a-5p hsa-miR-877-3p hsa-miR-1-3p hsa-miR-1229-3p hsa-miR-31-5p hsa-miR-1260b hsa-miR-505-5p hsa-miR-361-5p hsa-miR-100-5p hsa-miR-218-5p hsa-miR-130a-3p
hsa-miR-625-3p hsa-miR-324-3p hsa-miR-10a-5p hsa-miR-222-3p hsa-miR-3973 hsa-miR-23b-3p hsa-miR-935 hsa-miR-25-3p hsa-miR-99a-5p hsa-miR-193b-3p hsa-miR-548e-5p hsa-miR-454-3p hsa-miR-125b-5p hsa-miR-221-3p hsa-miR-34a-5p hsa-miR-18a-3p hsa-miR-10b-5p hsa-miR-195-5p hsa-miR-505-3p hsa-miR-484 hsa-miR-649 hsa-miR-149-5p hsa-miR-423-3p hsa-let-7b-5p hsa-miR-378c
hsa-miR-331-3p hsa-miR-877-5p hsa-miR-107 hsa-miR-615-3p hsa-miR-15b-5p hsa-miR-186-5p hsa-miR-92a-3p hsa-miR-30a-5p hsa-miR-744-5p hsa-miR-125a-5p hsa-miR-26a-5p hsa-miR-139-5p hsa-miR-1296-5p hsa-miR-548ac hsa-miR-378a-3p hsa-miR-22-3p
